Organism: Homo sapiens
Source: GenCC gene-disease validity submissions

Genes (1):
- CENPT (centromere protein T): limited (autosomal recessive, Labcorp Genetics (formerly Invitae)) PMID:29228025

Disease: short stature and microcephaly with genital anomalies
Identifier: MONDO:0032875
